# RNA polymerase III preinitiation complex assembly (GO:0070898)

Organism: Homo sapiens
Source: miEAA, GO Annotations indirect mature

microRNAs (53):
- hsa-miR-1182
- hsa-miR-1184
- hsa-miR-1304-3p
- hsa-miR-1343-3p
- hsa-miR-150-5p
- hsa-miR-183-3p
- hsa-miR-186-5p
- hsa-miR-193a-5p
- hsa-miR-194-3p
- hsa-miR-205-5p
- hsa-miR-215-3p
- hsa-miR-2681-3p
- hsa-miR-30b-5p
- hsa-miR-3120-5p
- hsa-miR-3133
- hsa-miR-3182
- hsa-miR-3614-3p
- hsa-miR-3646
- hsa-miR-378g
- hsa-miR-4418
- hsa-miR-4437
- hsa-miR-4452
- hsa-miR-4495
- hsa-miR-4511
- hsa-miR-4524b-3p
- hsa-miR-4652-3p
- hsa-miR-4659a-3p
- hsa-miR-4659b-3p
- hsa-miR-4674
- hsa-miR-4698
- hsa-miR-4714-3p
- hsa-miR-4743-3p
- hsa-miR-4764-3p
- hsa-miR-4778-3p
- hsa-miR-4793-5p
- hsa-miR-509-3-5p
- hsa-miR-509-5p
- hsa-miR-5193
- hsa-miR-5196-3p
- hsa-miR-5693
- hsa-miR-6074
- hsa-miR-660-3p
- hsa-miR-6740-3p
- hsa-miR-6742-3p
- hsa-miR-6773-3p
- hsa-miR-6783-3p
- hsa-miR-6852-5p
- hsa-miR-6888-3p
- hsa-miR-6890-3p
- hsa-miR-7156-3p
- hsa-miR-8063
- hsa-miR-939-3p
- hsa-miR-944
